Organism: Homo sapiens
Source: Enrichr library Rare Diseases AutoRIF ARCHS4 Predictions
Set type: genes associated with a disease
Resource: https://amp.pharm.mssm.edu/geneshot/

Genes (200):
FYCO1, FBXO32, MLIP, TRIM54, ITGA7, MYPN, LRRC14B, TTN, TNNC2, ANKRD2, COX7A1, MYH1, MYLK3, PPDPFL, PDLIM5, ASB11, USP13, MYO18B, OGDH, HHATL, ASB10, PPP1R3C, TRIM63, PRKAG3, MYBPC3,
PPP1R3A, PRKAA2, FHOD3, SGCG, FBP2, OBSCN, MYOM1, FHL1, SLN, UBR3, SORBS1, CMYA5, OPTN, PGM5, ENO3, ATP2A1, STAC3, TACC2, SYNM, HSPB7, KLHL40, LAMB2, LMOD2, PACSIN3, MYLK2,
KLHL38, CAP2, SGCA, HSPB6, MYL1, COX6A2, CAND2, TNNT1, NEXN, SRL, CLIP1, NRAP, AC013461.1, TNNC1, MYOM2, MYH7, FITM1, SRPK3, KBTBD12, PYGM, ADSS1, MYL2, ACTA1, CSRP3, MYH2,
TCEA3, MYOM3, SYNPO2L, UNC45B, MYL3, UCP3, SLC41A1, MAP4, MYBPC2, TPM2, JPH2, CA3, MYOZ3, SEMA6C, AK1, HRC, SAMD4A, DCAF6, NT5C1A, CACNA1S, KIF13A, KANK2, TMEM38A, ASB15, TNS1,
PPP2R3A, GPD1L, CKMT2, NEB, TNNT3, SCN4A, TNNT2, TNNI2, STYXL2, SSPN, XIRP1, LMCD1, SMYD1, PGM1, SMPX, PFKM, AGL, RP11-451G4.2, ZBTB47, LDB3, CORO6, ALPK3, NPY6RP, LRRC39, FHL3,
MYOZ2, ABCA8, PLPP7, LRRC2, RPL3L, RYR1, PROB1, DES, HSPB2-C11orf52, PEBP4, KIF1C, MB, ADPRHL1, DUSP13B, SPEG, SH3BGR, CTNNA3, TMOD4, PPP1R12B, TRDN, RYR2, AMPD1, MYOZ1, ASB2, APOBEC2,
CFL2, ANKRD23, TCAP, PGAM2, MYBPC1, CASQ2, PERM1, SMTNL2, SMCO1, DHRS7C, RNF115, CASQ1, TXLNB, HJV, SETD7, SNTA1, CACNG1, RP11-766F14.2, KLHL31, ZYG11B, SYPL2, ART3, ATP2A2, MYF6, ACTN2,
COQ8A, SMTNL1, XIRP2, SVIL, POPDC1, MYOT, SYNPO, MYADML2, KCNJ12, FBXO40, RBM24, CKM, CLIC5, C10orf71, RPL7P3, PDE4DIP, CH17-472G23.4, KLHL41, PDLIM3, HSPB8, CAVIN4, SLC25A4, SHISA4, ABRA, PLN

Gene list: Spine rigid cardiomyopathy
